Organism: Rattus norvegicus
Source: Rat Genome Database disease ontology annotations
Evidence codes: ISO sequence orthology; ISS sequence or structural similarity

Genes annotated directly (2):
- Pnpla2 (patatin like domain 2, triacylglycerol lipase): ISO from ClinVar PMID:16150821
- Abhd5 (abhydrolase domain containing 5, lysophosphatidic acid acyltransferase): ISO from CTD; ISO from OMIM; ISO from ClinVar PMID:11590543; 1 more

Disease: Chanarin-Dorfman syndrome
A lipid storage disease that is characterized by accumulation of triglycerides in the cytoplasm of leukocytes, muscle, liver, fibroblasts, and other tissues.
Identifier: DOID:0050729
Synonyms: ABHD5-RELATED CONDITION; CDS; Chanarin-Dorfman disease; DCS; ichthyosiform erythroderma with leukocyte vacuolation; ichthyotic neutral lipid storage disease
Parent terms: is a autosomal recessive congenital ichthyosis; is a muscular disease; is a lipid storage disease
Child terms with annotated genes: Neutral Lipid Storage Disease with Myopathy (1)
